Regulator (lncRNA or gene): LINC01126 (long independently transcribed non-coding RNA 1126)
Species: Homo sapiens
Database: LncTarD

Positively regulated targets (1):
- HIF1A (hypoxia inducible factor 1 subunit alpha): Periodontitis, ceRNA(miR-518a-5p), cell proliferation(-);apoptosis process(+);inflammatory response(+);MAPK signaling pathway(+); PMID 33231338
